Organism: Homo sapiens
Source: miEAA, NPInter mature

microRNAs (6):
hsa-miR-139-3p, hsa-miR-296-3p, hsa-miR-299-3p, hsa-miR-331-3p, hsa-miR-665, hsa-miR-760

microRNA set: NONHSAG003609
